# very-low-density lipoprotein particle assembly

Organism: Gallus gallus
Source: Gene Ontology annotations
Aspect: biological process
Evidence codes: IEA electronic annotation

The non-covalent aggregation and arrangement of proteins and lipids in the liver to form a very-low-density lipoprotein particle.

Genes annotated directly (3):
- ACSL3 (acyl-CoA synthetase long chain family member 3): involved in, IEA
- APOB (apolipoprotein B): involved in, IEA
- LPCAT3 (lysophosphatidylcholine acyltransferase 3): involved in, IEA

Identifier: GO:0034379
Synonyms: VLDL assembly
Parent terms: is a plasma lipoprotein particle assembly
